# Stem cell, Bone

Organism: Homo sapiens
Source: CellMarker 2.0
Tissue: Bone
Condition: normal

Marker genes (10):
- CD34 (CD34 molecule): experiment (PMID 21227403, 32170169)
- NT5E (5'-nucleotidase ecto): reported as CD73; experiment (PMID 24127887)
- THY1 (Thy-1 cell surface antigen): reported as CD90; experiment (PMID 24127887, 29313037)
- MID1 (midline 1): reported as OSX; experiment (PMID 29520937)
- PTPRC (protein tyrosine phosphatase receptor type C): reported as CD45; experiment (PMID 21227403)
- Bone sialoprotein: experiment (PMID 29520937)
- RUNX2 (RUNX family transcription factor 2): experiment (PMID 29520937)
- ENG (endoglin): experiment (PMID 29313037)
- STRO-1: experiment (PMID 21227403, 26684339)
- MCAM (melanoma cell adhesion molecule): reported as CD146; experiment (PMID 21227403)

Cell Ontology: CL:0000034
Papers: Comparative analysis of in vitro osteo/odontogenic differentiation potential of human dental pulp stem cells (DPSCs) and stem cells from the apical papilla (SCAP). Archives of oral biology 2011 (PMID 21227403) | Dental pulp stem cells immobilized in alginate microspheres for applications in bone tissue engineering. International endodontic journal 2013 (PMID 24127887) | Regionally-derived cell populations and skeletal stem cells from human foetal femora exhibit specific osteochondral and multi-lineage differentiation capacity in vitro and ex vivo. Stem cell research & therapy 2015 (PMID 26684339) | Soluble Collagen VI treatment enhances mesenchymal stem cells expansion for engineering cartilage. Bioengineering & translational medicine 2018 (PMID 29313037) | Osteogenic stimulation of human dental pulp stem cells with a novel gelatin-hydroxyapatite-tricalcium phosphate scaffold. Journal of biomedical materials research. Part A 2018 (PMID 29520937) | A liquid biopsy to detect multidrug resistance and disease burden in multiple myeloma. Blood cancer journal 2020 (PMID 32170169)
